Organism: Homo sapiens
Source: miEAA, NPInter mature

microRNAs (1):
hsa-miR-106a-3p

microRNA set: CTC-358I24.1
